Phenotype: decreased number of peritubular myoid cells
Species: Mus musculus
Database: Mouse Genome Informatics, Mammalian Phenotype annotations of single-gene genotypes
Description: reduced number of the flattened smooth myoepithelial cells of mesodermal origin that lie just outside the basal lamina of the seminiferous tubule
Identifier: MP:0006421
Synonyms: reduced number of peritubular contractile cells; reduced PTM cell numbers
Parent terms: is a abnormal peritubular myoid cell morphology

Genes whose perturbation gives this phenotype (3):
- Fgf9 (fibroblast growth factor 9): Fgf9<tm1Dor>/Fgf9<tm1Dor> PMID:11290325
- Dhh (desert hedgehog): Dhh<tm1Amc>/Dhh<tm1Amc> PMID:11090455
- Nr0b1 (nuclear receptor subfamily 0, group B, member 1): Nr0b1<tm1.1Lja>/Y PMID:12538527
